Organism: Candida albicans SC5314
Source: Gene Ontology annotations
Aspect: biological process
Evidence codes: IMP mutant phenotype

Genes annotated directly (1):
- GLC7 (type 1 serine/threonine-protein phosphatase catalytic subunit): acts upstream of or within, IMP PMID:22542681

Further genes annotated to more specific terms (296):
ACC1, APC1, ARP3, ASE1, ASK1, BAS1, BFA1, BMH1, BNI1, BNR1, BRN1, BUB1, BUB2, BUB3, BUD2, BUD31, BUD5, CAALFM_C101180CA, CAALFM_C104200CA, CAALFM_C105800CA, CAALFM_C106630WA, CAALFM_C106700WA, CAALFM_C107360WA, CAALFM_C107490CA, CAALFM_C110630CA,
CAALFM_C111250WA, CAALFM_C112660WA, CAALFM_C112840WA, CAALFM_C113690CA, CAALFM_C200790CA, CAALFM_C201240CA, CAALFM_C201730WA, CAALFM_C204730WA, CAALFM_C205220CA, CAALFM_C205640WA, CAALFM_C205900WA, CAALFM_C207530CA, CAALFM_C208380CA, CAALFM_C208960CA, CAALFM_C300830CA, CAALFM_C303830WA, CAALFM_C304040WA, CAALFM_C304740CA, CAALFM_C305010CA, CAALFM_C306810WA, CAALFM_C400460CA, CAALFM_C401950WA, CAALFM_C402700WA, CAALFM_C402820WA, CAALFM_C405340WA,
CAALFM_C406150CA, CAALFM_C406650WA, CAALFM_C407080CA, CAALFM_C407220CA, CAALFM_C501260WA, CAALFM_C503370CA, CAALFM_C504790CA, CAALFM_C504890CA, CAALFM_C505350WA, CAALFM_C600260WA, CAALFM_C600540WA, CAALFM_C600770CA, CAALFM_C602640CA, CAALFM_C604120CA, CAALFM_C700840CA, CAALFM_C702220CA, CAALFM_C702780WA, CAALFM_CR01070WA, CAALFM_CR01180WA, CAALFM_CR01790CA, CAALFM_CR02680WA, CAALFM_CR02770CA, CAALFM_CR03340CA, CAALFM_CR04020CA, CAALFM_CR05840WA,
CAALFM_CR06920WA, CAALFM_CR07220CA, CAALFM_CR10180WA, CAC2, CBF1, CCN1, CDA2, CDC10, CDC11, CDC12, CDC14, CDC15, CDC23, CDC27, CDC28, CDC3, CDC4, CDC45, CDC46, CDC47, CDC48, CDC5, CDC54, CDC6, CDC7,
CDH1, CHS1, CHT3, CLB2, CLB4, CLN3, CMD1, CMP1, COF1, CRZ1, CSE4, CSM1, CST20, CYK3, DAD1, DAD2, DAD3, DAD4, DAM1, DBF2, DCC1, DDC1, DLH1, DNA2, DPB2,
DUN1, DUO1, DYN1, ECO1, EIP1, EPT1, ESC4, ESP1, FAS2, GCN1, GCN2, GIN1, GIN4, GLE2, GRR1, GSC1, HHT1, HHT2, HHT21, HIR1, HOF1, HRR25, HSE1, HSK3, HSL1,
HTA1, HYS2, IME2, IML3, INP51, INT1, IPL1, IQG1, IRR1, IRS4, KAR3, KAR9, KIN2, KIN3, KIP1, KIP3, KRP1, KSP1, MAD2, MBP1, MCD1, MCM2, MCM3, MCM6, MEA1,
MEC1, MEC3, MIF2, MIH1, MLC1, MOB1, MPH1, MPS1, MRE11, MSB2, MSH3, MTW1, MYO1, MYO2, MYO5, MZT1, NAT5, NDH51, NDT80, NIP100, NNF1, NSL1, NTH1, NUF2, NUO1,
NUO2, ORC1, ORC5, PDS5, PGA4, PHHB, PIF1, POL1, POL2, POL3, POL30, POL32, PPH21, PPS1, PRI2, PRR2, PSF1, PSF2, PSF3, PTK2, QCE1, RAD1, RAD32, RAD50, RAD51,
RAD52, RAD53, RAD54, RAD57, RAX2, RDH54, REC8, REP1, RFA1, RFC2, RGD1, RHO1, RON1, RPN10, RRD1, RSR1, RTS1, RVS161, SAC6, SAL6, SCP1, SEC14, SEC15, SEC8, SEP7,
SGO1, SGS1, SHA3, SHP1, SIT4, SKP1, SLA2, SMC1, SMC3, SMC4, SMT3, SNF2, SPA2, SPC19, SPC34, SPC97, SPC98, SPO11, SPO22, SPR28, SPR3, SPT23, SSO2, STU2, SWE1,
SWI4, SWI6, TEL1, TEM1, TOP1, TOP2, TPD3, TPM2, TPS1, TUB1, TUB2, TUB4, VIP1, VPS17, VPS27, VPS34, VPS4, WAL1, YCG1, YCS4, YPT31

GO term: cell cycle
The progression of biochemical and morphological phases and events that occur in a cell during successive cell replication or nuclear replication events. Canonically, the cell cycle comprises the replication and segregation of genetic material followed by the division of the cell, but in endocycles or syncytial cells nuclear replication or nuclear division may not be followed by cell division.
Identifier: GO:0007049
Synonyms: cell-division cycle
Parent terms: is a cellular process
Child terms with annotated genes: mitotic cell cycle (215); cell cycle process (287); meiotic cell cycle (84)
